# Oculodentodigital dysplasia

Organism: Homo sapiens
Source: Orphanet rare diseases and associated genes

A rare congenital malformation syndrome characterized by craniofacial, ocular, dental, digital anomalies and neurologic symptoms.

Associated genes (1):
- GJA1 (gap junction protein alpha 1): disease-causing germline mutation(s), PMID:16378922 PMID:24508941

Identifier: ORPHA:2710
Parent terms: is a Primary bone dysplasia with increased bone density; is a Ectodermal dysplasia syndrome; is a Malformation syndrome with odontal and/or periodontal component; is a Multiple congenital anomalies/dysmorphic syndrome-intellectual disability; is a Disorder with multisystemic involvement and primary lymphedema; is a Genetic multiple congenital anomalies/dysmorphic syndrome-intellectual disability; is a Syndromic genetic cataract; is a Genetic malformation syndrome with odontal and/or periodontal component; is a Syndromic cataract
